Organism: Homo sapiens
Source: Rat Genome Database disease ontology annotations
Evidence codes: EXP inferred from experiment; IAGP association of genotype and phenotype

Genes annotated directly (1):
- SLC4A1 (solute carrier family 4 member 1 (Diego blood group)): EXP from CTD; IAGP from OMIM; IAGP from ClinVar PMID:10745622; 7 more

Disease: Ovalocytosis, Malaysian-Melanesian-Filipino Type
Identifier: DOID:9008912
Synonyms: EL4; ELLIPTOCYTOSIS 4; ELLIPTOCYTOSIS, STOMATOCYTIC HEREDITARY; HE, STOMATOCYTIC; SAO; Southeast Asian ovalocytosis
Parent terms: is a hereditary elliptocytosis
